# CEBPZ (CCAAT enhancer binding protein zeta)

Organism: Homo sapiens
Source: ChEA3 tissue library, retina
Content: genes co-expressed with the factor in samples of this tissue

Co-expressed genes (300):
DERA NUP133 RBM27 HSPA14 ODR4 NSL1 NT5C3A MSH2 PPP2CA UCHL5 ZUP1 PPP1CC NUP58 RIOK1 CDC5L MRS2 DDX50 NUP54 TRMT11 TBC1D23 THUMPD2 GPN3 TGS1 CNBP ELOVL2
VRK1 RANBP6 NAA35 DIS3 OPA1 WDCP SPRTN MTREX TADA1 TNPO1 FBXO45 ACP1 TRMT10C ZCCHC10 CWC22 DUSP12 WDR43 CUL1 COP1 CDK8 LARP1B INTS10 TAF1B SNW1 RANBP2
NOP58 ZNF143 KANSL2 AHCTF1 SELENOI SNRNP48 PRPF4 DEK DLAT SMU1 ZFR UFL1 TYW1 TTF1 R3HCC1L LRRC40 MOB4 TTC32 SCAND3 ZSCAN12 ZNG1B MRPS31 PRPF18 RIOX2 LONRF1
XRCC5 TASOR2 OXNAD1 LYPLA1 USP1 CACYBP NUP153 BRAP DUS4L TAF5 NKAPD1 PPP1R8 GTF3C3 ORC5 POLR2B AGL AK6 MED7 PAQR3 PIK3R4 PIBF1 SREK1IP1 FANCM LYAR IPO7
AL022397.1 GKAP1 ZC3H15 CNOT7 GPN1 SUCLA2 NDUFAF7 FANCL CARNMT1 ABCB10 ABT1 CBX3 SASS6 RAB28 BCAS2 SUPT16H LRPPRC WDR35 KIAA1586 RAB39A NFXL1 HSF2 CUTC DCLRE1A MRPL50
XPO4 NOLC1 TRAPPC13 ALG10 CEP295 TUBGCP3 TRMT61B DHX9 SRPK1 GNL3 RLIG1 CUL5 KRR1 NUP205 COX11P1 SMC3 TOPORS IQCB1 RIOK2 DNAAF2 KLHL20 CCT6A2P VWC2L RNGTT TMEM170B
FARSB FBXO28 RFC1 TMEM183A INSM2 ATL2 FASTKD1 VPS45 UBR7 UIMC1 GMNN ZNF451 PAK1IP1 MIOS NVL ZNF138 SFXN1 CASP8AP2 TBCC BAZ1B COQ3 PRIM1 PPIL4 IPO11 TUBA5P
CDKAL1 HNRNPC USPL1 PLCL2 SPAG16 FAM185A INTS7 SDE2 TPR PRPF40A NUDCD1 UTP23 ASNSD1 MCMBP NUCKS1 CDKN2AIP YBX1 HAUS6 FASTKD3 YEATS4 PCDHA1 MTX2 RP11-80H18.3 CWF19L2 RBBP5
BCCIP PARP1 RPA3 DHX15 ROCK2 HLTF PCDHA3 UBE2V2 RPS3AP44 AC005229.5 API5 ZNF639 CHAC2 CWC27 DBF4 TAF5L MIX23 RPSAP23 RP4-756H11.5 PCDHA2 AFG2B C1QL3 PTPDC1 RPA2 CCT3
AIMP1 PPP1R15B PDHX AFTPH TMEM70 DDX59 ZSCAN16 NIF3L1 MAK16 TSLIG2 GATC ANP32E BTAF1 SOCS4 HNRNPLL PRIMPOL ZNRF2 PPP4R2 FGFR1OP2 KLHL12 PSPC1 GPRIN3 H4C3 RAB11FIP2 MIER3
U2SURP PPIG CAND1 EXOC5 PRKRA WDR75 ZNG1A TEX15 THAP9 ATR CEP350 LSM6 ACTR6 PSMC6 CTB-56J15.1 PTENP1 MCMDC2 PTBP2 ETNK1 PDIK1L MFSD8 TTC13 FAM20B ZGRF1 ERCC8
UBE2T PPP2R5C WRN CDC40 CCDC150P1 RP11-74E24.2 PPID SRPK2 MACO1 FSD1L NRF1 RIPPLY2 CTR9 MED30 MTX3 ZNF876P C11orf58 SMARCA5 MAP3K4 SRSF7 ZCCHC7 HSP90B2P TAF1A PRP4K PCDHA8
